Organism: Macaca mulatta
Source: Gene Ontology annotations
Aspect: biological process
Further genes annotated only to more specific terms: 1765
Evidence codes: IBA biological aspect of ancestor; IEA electronic annotation

Genes annotated directly (1):
- SMAD5 (SMAD family member 5): involved in, IBA; IEA

Genes annotated directly: involved in, IEA (70):
ACER1, ITGB8, CCHCR1, DDX41, ROS1, LEF1, ISL1, NOTCH2, DCHS2, GATA4, MYH9, IL6, BMPR2, OTUD5, POU2F3, COL6A1, SMURF1, LIF, INSM2, PTK2, TGFBR2, LOC100425088, LAMB3, CUL3, BMP6,
STAT3, ITGA3, CDHR2, ITGA8, GATA5, IL31RA, ZFPM1, HOPX, HSPG2, WNT7B, CD9, OSR1, WNT7A, SEMA4G, DLL4, UGCG, NOTCH3, GATA1, IFRD1, ACVR1C, DLL1, GATA2, RACGAP1, CASP8, ETV6,
ADGRB3, GATA3, INSM1, F11R, JAG2, GAS6, NOTCH1, NOTCH4, AFDN, CAND1, NF2, CD63, RDX, UHRF2, TDRD5, DLG5, STRAP, GATA6, HEMGN, SRRM4

Genes annotated directly: involved in, IBA (159):
A0A5F8AA05, ACVR1, ACVRL1, BLK, BMPR1A, BMPR1B, BSX, CAV1, CAV2, CAV3, CDX1, CDX2, CDX4, CHRDL1, CHRDL2, DDX3X, DDX3Y, DDX4, DLX1, DLX2, DLX4, DLX5, DLX6, EHF, ELF1,
ELF2, ELF3, ELF4, ELF5, ELK1, ELK3, ELK4, ERF, ERFL, ERG, ETS1, ETS2, ETV1, ETV2, ETV3, ETV3L, ETV4, ETV5, ETV7, EYA1, EYA2, EYA3, EYA4, F7GBT6, FEV,
FGR, FLI1, FOXA1, FOXA2, FOXA3, FOXB1, FOXB2, FOXC1, FOXC2, FOXD1, FOXD2, FOXD3, FOXE1, FOXE3, FOXI1, FOXI2, FOXI3, FOXL2, FOXQ1, FOXS1, FRK, FST, FSTL1, FSTL3, FSTL4,
FSTL5, GABPA, GGNBP2, HCK, HHEX, HNF4A, HNF4G, ILK, JAK1, JAK3, LOC114669853, LOC114672301, LOC698459, LOC702793, LOC719262, MEF2D, MXRA8, NANOG, NHS, NHSL1, NHSL2, NHSL3, NKX1-1, NKX1-2, NKX2-1,
NKX2-2, NKX2-3, NKX2-4, NKX2-5, NKX2-6, NKX2-8, NKX3-1, NKX3-2, NKX6-1, NKX6-2, NKX6-3, NODAL, NR1D1, NR1D2, NR1H2, NR1H3, NR1H4, NR1I2, NR1I3, NR2C1, NR2F1, NR2F2, NR2F6, NRG1, PPARA,
PPARD, PPARG, PTK6, RARA, RARB, RARG, RB1, RBL1, RBL2, RXRA, RXRB, RXRG, SMAD1, SMAD2, SMAD3, SMAD4, SMAD6, SMAD7, SMAD9, SPDEF, SPI1, SPIC, SPINK5, SRC, SRMS,
SRY, TGFB1, THRA, THRB, TMEFF2, TYK2, VDR, VENTX, YES1

Genes annotated directly: involved in, IEA; IBA (4):
- MEF2A (myocyte enhancer factor 2A)
- MEF2C (myocyte enhancer factor 2C)
- PTPN6 (protein tyrosine phosphatase non-receptor type 6)
- ZFPM2 (zinc finger protein, FOG family member 2)

GO term: cell differentiation
The cellular developmental process in which a relatively unspecialized cell, e.g. embryonic or regenerative cell, acquires specialized structural and/or functional features that characterize a specific cell. Differentiation includes the processes involved in commitment of a cell to a specific fate and its subsequent development to the mature state.
Identifier: GO:0030154
Parent terms: is a cellular developmental process
Child terms with annotated genes: vasculogenesis (25); osteoblast differentiation (53); inner cell mass cell differentiation (1); trophectodermal cell differentiation (4); chondrocyte differentiation (33); hematopoietic progenitor cell differentiation (26); leukocyte differentiation (218); oocyte differentiation (23); glial cell differentiation (82); ectodermal cell differentiation (2); neuroblast differentiation (2); cell differentiation in spinal cord (11); cell differentiation in hindbrain (7); hypothalamus cell differentiation (5); neurogenesis (780); myeloid cell differentiation (158); neuron differentiation (621); epithelial cell differentiation (306); Leydig cell differentiation (1); cardiocyte differentiation (56); skeletal muscle cell differentiation (11); endodermal cell differentiation (34); tendon cell differentiation (1); myofibroblast differentiation (1); muscle cell differentiation (148); cell fate commitment (105); fat cell differentiation (55); myoblast differentiation (20); mesodermal cell differentiation (12); cell development (1233); spermatid differentiation (147); mesenchymal cell differentiation (86); stem cell differentiation (83); pigment cell differentiation (18); transdifferentiation (3); lung cell differentiation (2); chondroblast differentiation (2); cell differentiation involved in embryonic placenta development (5); chorionic trophoblast cell differentiation (3); cell differentiation involved in kidney development (26); renal filtration cell differentiation (12); G1 to G0 transition involved in cell differentiation (2); foam cell differentiation (4); pericyte cell differentiation (6)
